# Reye syndrome

Organism: Homo sapiens
Source: Alliance of Genome Resources disease annotations
Evidence codes: IEA electronic annotation

A syndrome characterized by acute brain damage and liver function problems. It has been associated with aspirin consumption by children with viral illness, although it also occurs in the absence of aspirin use.

Associated genes (2):
- ALB (albumin): marker via orthology, IEA based on Alb (Rno)
- TXNIP (thioredoxin interacting protein): implicated via orthology, IEA based on Txnip (Mmu)

Identifier: DOID:14525
Synonyms: adult Reye's syndrome; Adult Reye Syndrome; Fatty Liver with Encephalopathy; Reye's Like Syndrome; Reye's syndrome; Reye Johnson Syndrome
Parent terms: is a syndrome; is a Metabolic Brain Diseases; is a steatotic liver disease
